Organism: Homo sapiens
Source: Harmonizome dataset GO Biological Process Annotations
Set type: biological process
Association: gene-biological process associations from curated gene annotations
Measurement: association by literature curation

Genes (10):
- PLG (plasminogen)
- APOH (apolipoprotein H)
- USF1 (upstream transcription factor 1)
- SERPINF2 (serpin family F member 2)
- HRG (histidine rich glycoprotein)
- CPB2 (carboxypeptidase B2)
- SERPINE1 (serpin family E member 1)
- F2 (coagulation factor II, thrombin)
- THBD (thrombomodulin)
- THBS1 (thrombospondin 1)

Gene set: negative regulation of fibrinolysis
Any process that stops, prevents, or reduces the frequency, rate or extent of fibrinolysis, an ongoing process that solubilizes fibrin, resulting in the removal of small blood clots. (Gene Ontology, GO_0051918)
Link: http://amigo.geneontology.org/amigo/term/GO:0051918
